# Lamina densa

Organism: Homo sapiens
Source: Enrichr library Jensen COMPARTMENTS
Set type: proteins located in a subcellular compartment
Resource: http://compartments.jensenlab.org/

Genes (57):
- FGF13 (fibroblast growth factor 13)
- KRT14 (keratin 14)
- AOPEP (aminopeptidase O (putative))
- ALB (albumin)
- CD44 (CD44 molecule (IN blood group))
- CTRL (chymotrypsin like)
- KRT74 (keratin 74)
- VPS13A (vacuolar protein sorting 13 homolog A)
- CFP (complement factor properdin)
- AMTN (amelotin)
- LAMC2 (laminin subunit gamma 2)
- FREM1 (FRAS1 related extracellular matrix 1)
- PHYH (phytanoyl-CoA 2-hydroxylase)
- KRT1 (keratin 1)
- C6orf15 (chromosome 6 open reading frame 15)
- RNF103 (ring finger protein 103)
- ELN (elastin)
- DR1 (down-regulator of transcription 1)
- FGF2 (fibroblast growth factor 2)
- C3 (complement C3)
- EPX (eosinophil peroxidase)
- ACSL4 (acyl-CoA synthetase long chain family member 4)
- KERA (keratocan)
- PLEC (plectin)
- NDUFB2 (NADH:ubiquinone oxidoreductase subunit B2)
- COL7A1 (collagen type VII alpha 1 chain)
- FREM2 (FRAS1 related extracellular matrix 2)
- NID1 (nidogen 1)
- LORICRIN (loricrin cornified envelope precursor protein)
- GPR83 (G protein-coupled receptor 83)
- HSPG2 (heparan sulfate proteoglycan 2)
- LAMA3 (laminin subunit alpha 3)
- GRIP1 (glutamate receptor interacting protein 1)
- OSMR (oncostatin M receptor)
- FBN1 (fibrillin 1)
- SLAMF1 (signaling lymphocytic activation molecule family member 1)
- COL4A5 (collagen type IV alpha 5 chain)
- FRAS1 (Fraser extracellular matrix complex subunit 1)
- FREM3 (FRAS1 related extracellular matrix 3)
- COL17A1 (collagen type XVII alpha 1 chain)
- NAA15 (N-alpha-acetyltransferase 15, NatA auxiliary subunit)
- FANCB (FA complementation group B)
- FBN2 (fibrillin 2)
- TNC (tenascin C)
- CFB (complement factor B)
- KRT5 (keratin 5)
- RAPGEF1 (Rap guanine nucleotide exchange factor 1)
- FGF10 (fibroblast growth factor 10)
- PEPD (peptidase D)
- IVL (involucrin)
- DST (dystonin)
- NID2 (nidogen 2)
- SERPINB8 (serpin family B member 8)
- CD79A (CD79a molecule)
- DHDDS (dehydrodolichyl diphosphate synthase subunit)
- LDHC (lactate dehydrogenase C)
- COL4A3 (collagen type IV alpha 3 chain)
